Organism: Homo sapiens
Source: Harmonizome dataset GO Biological Process Annotations 2023
Set type: biological process
Association: gene-biological process associations from curated gene annotations
Measurement: association by literature curation

Genes (54):
- ACVR2B (activin A receptor type 2B)
- PCTP (phosphatidylcholine transfer protein)
- IP6K1 (inositol hexakisphosphate kinase 1)
- NOVA2 (NOVA alternative splicing regulator 2)
- BMAL1 (basic helix-loop-helix ARNT like 1)
- NR1H2 (nuclear receptor subfamily 1 group H member 2)
- WNT10B (Wnt family member 10B)
- NR1D1 (nuclear receptor subfamily 1 group D member 1)
- LAMA4 (laminin subunit alpha 4)
- RHEBP1 (RHEB pseudogene 1)
- TLE3 (TLE family member 3, transcriptional corepressor)
- ADAMTS5 (ADAM metallopeptidase with thrombospondin type 1 motif 5)
- LNPEP (leucyl and cystinyl aminopeptidase)
- NOTCH1 (notch receptor 1)
- ABHD6 (abhydrolase domain containing 6, acylglycerol lipase)
- ADIPOQ (adiponectin, C1Q and collagen domain containing)
- APOC2 (apolipoprotein C2)
- RB1 (RB transcriptional corepressor 1)
- ATF4 (activating transcription factor 4)
- CCDC3 (coiled-coil domain containing 3)
- DDIT3 (DNA damage inducible transcript 3)
- PLCL1 (phospholipase C like 1 (inactive))
- NR1H3 (nuclear receptor subfamily 1 group H member 3)
- NPR3 (natriuretic peptide receptor 3)
- TFE3 (transcription factor binding to IGHM enhancer 3)
- GSTP1 (glutathione S-transferase pi 1)
- ARRDC3 (arrestin domain containing 3)
- ACOT11 (acyl-CoA thioesterase 11)
- PGAM5 (PGAM family member 5, mitochondrial serine/threonine protein phosphatase)
- NRDC (nardilysin convertase)
- ADAM17 (ADAM metallopeptidase domain 17)
- ZNF423 (zinc finger protein 423)
- APOC3 (apolipoprotein C3)
- CIDEA (cell death inducing DFFA like effector a)
- IL1B (interleukin 1 beta)
- LGR4 (leucine rich repeat containing G protein-coupled receptor 4)
- PLCL2 (phospholipase C like 2)
- ID1 (inhibitor of DNA binding 1)
- APOC1 (apolipoprotein C1)
- FOXC2 (forkhead box C2)
- IL15 (interleukin 15)
- ACTN3 (actinin alpha 3)
- FLCN (folliculin)
- HOXC10 (homeobox C10)
- STK11 (serine/threonine kinase 11)
- ACOT13 (acyl-CoA thioesterase 13)
- DOCK7 (dedicator of cytokinesis 7)
- IL18R1 (interleukin 18 receptor 1)
- ALDH1A1 (aldehyde dehydrogenase 1 family member A1)
- MAP2K6 (mitogen-activated protein kinase kinase 6)
- RBPJ (recombination signal binding protein for immunoglobulin kappa J region)
- TLR4 (toll like receptor 4)
- NOVA1 (NOVA alternative splicing regulator 1)
- ZDHHC7 (zDHHC palmitoyltransferase 7)

Set: negative regulation of metabolic process
Any process that stops, prevents, or reduces the frequency, rate or extent of the chemical reactions and pathways within a cell or an organism. (Gene Ontology, GO_0009892)
Link: http://amigo.geneontology.org/amigo/term/GO_0009892
